LIPE
Homo sapiens, Harmonizome dataset Pathway Commons Protein-Protein Interactions

lipase, hormone-sensitive. The protein encoded by this gene has a long and a short form, generated by use of alternative translational start codons. The long form is expressed in steroidogenic tissues such as testis, where it converts cholesteryl esters to free cholesterol for steroid hormone production. The short form is expressed in adipose tissue, among others, where it hydrolyzes stored triglycerides to free fatty acids. [provided by RefSeq, Jul 2008] (NCBI Entrez Gene Database, 3991)

Link: http://www.ncbi.nlm.nih.gov/gene/3991
Set type: interacting protein
Association: protein-protein associations from low-throughput or high-throughput protein-protein interaction data
Measurement: association by data aggregation

Genes (14):
MAPK1, STAR, MAPK3, NSFL1C, PRKACG, PRKG1, CAMK1, UBC, CAVIN1, PRKAA1, KATNA1, PRKACB, PRKACA, FABP4
